Organism: Danio rerio
Source: Alliance of Genome Resources curated wild-type expression
Aspect: zebrafish anatomy

Genes expressed here (27):
- atf5a (activating transcription factor 5a): (Larval:Day 5, RNA in situ) PMID:32663618; (Larval:Protruding-mouth, RNA in situ) PMID:32663618
- tmc2a (transmembrane channel-like 2a): (Larval:Day 5, RNA in situ) PMID:25114259
- svila (supervillin a): (Larval:Day 4, RNA in situ) PMID:27415442
- gfi1ab (growth factor independent 1A transcription repressor b): (Larval:Protruding-mouth, RNA in situ) PMID:32814237
- agr2 (anterior gradient 2): (Larval:Protruding-mouth, RNA in situ) PMID:24768923
- fat1a (FAT atypical cadherin 1a): (Larval:Day 6, RNA in situ) PMID:15749076
- svilc (supervillin c): (Larval:Day 4, RNA in situ) PMID:27415442
- anos1b (anosmin 1b): (Adult, immunohistochemistry) PMID:17064968
- msx3 (muscle segment homeobox 3): (Larval:Day 4, RNA in situ) PMID:18178530; (Larval:Protruding-mouth, RNA in situ) PMID:15604103
- ntrk2b (neurotrophic tyrosine kinase, receptor, type 2b): (Adult, immunohistochemistry) PMID:32806650
- trpv4 (transient receptor potential cation channel, subfamily V, member 4): (Adult, immunohistochemistry) PMID:21678526
- ush1c (Usher syndrome 1C): (Larval:Protruding-mouth, immunohistochemistry) PMID:21757509; (Larval:Day 5, RNA in situ) PMID:21757509
- tmc1 (transmembrane channel-like 1): (Larval:Day 4, RNA in situ) PMID:25114259
- gfi1aa (growth factor independent 1A transcription repressor a): (Larval:Protruding-mouth, RNA in situ) PMID:32814237
- mgat5 (alpha-1,6-mannosylglycoprotein 6-beta-N-acetylglucosaminyltransferase): (Larval:Day 5, RNA in situ) PMID:27795824
- sox10 (SRY-box transcription factor 10): (Larval:Protruding-mouth, RNA in situ) PMID:24768923
- seta (SET nuclear proto-oncogene a): (Larval:Day 5, RNA in situ) PMID:27754889
- otog (otogelin): (Larval:Day 4, RNA in situ) PMID:36092694; (Larval:Day 4, RNA in situ) PMID:25758224
- myo7aa (myosin VIIAa): (Larval:Day 4, RNA in situ) PMID:21177342
- zpld1a (zona pellucida-like domain containing 1a): (Larval:Day 4, RNA in situ) PMID:21829695; (Larval:Protruding-mouth, RNA in situ) PMID:35753015
- setb (SET nuclear proto-oncogene b): (Larval:Day 5, RNA in situ) PMID:27754889
- aldh1a3 (aldehyde dehydrogenase 1 family, member A3): (Larval:Protruding-mouth, RNA in situ) PMID:18178530; (Larval:Protruding-mouth, RNA in situ) PMID:19132125; 1 more
- smpx (small muscle protein X-linked): (Larval:Day 5, immunohistochemistry) PMID:32197943
- bmp4 (bone morphogenetic protein 4): (Larval:Protruding-mouth, RNA in situ) PMID:18178530; (Larval:Protruding-mouth, RNA in situ) PMID:24811980; 1 more
- anos1a (anosmin 1a): (Adult, immunohistochemistry) PMID:17064968
- atf5b (activating transcription factor 5b): (Larval:Protruding-mouth, RNA in situ) PMID:32663618; (Larval:Day 5, RNA in situ) PMID:32663618
- macf1a (microtubule actin crosslinking factor 1a): (Larval:Day 5, RNA in situ) PMID:24381291

Structure: posterior crista
Patch of thickened, pseudostratified epithelium that is associated with the posterior semicircular canal. It consists of regular arrays of sensory hair cells interspersed with supporting cells. The posterior crista has its own characteristic shape and polarity pattern. (See Anatomical Atlas entry for sensory patches of the ear by T. Whitfield.)
Identifier: ZFA:0000566
Synonyms: caudal crista; pc; posterior crista ampullaris; posterior cristae; posterior semicircular canal sensory patch; posterior semicircular canal sensory patches
Parent terms: is a anatomical entity; is a otic epithelium; part of posterior semicircular canal
